Phenotype: normal vegetative cell morphology
Species: Schizosaccharomyces pombe
Database: PomBase single-locus phenotype annotations
Description: A cell phenotype characterized by normal cell morphology (i.e. size, shape, and structure indistinguishable from wild type) when the cell is in the vegetative growth phase of the life cycle.
Identifier: FYPO:0001315
Synonyms: normal cell morphology during vegetative growth
Parent terms: is a normal cell morphology; is a normal vegetative phenotype; is a cellular physical quality phenotype during vegetative growth
Child terms with annotated genes: viable vegetative cell with normal cell morphology (3125); inviable vegetative cell with normal cell morphology (71); normal cell morphology during recovery from stationary phase (2)
Further genes annotated only to more specific terms: 3131

Genes whose perturbation gives this phenotype (88):
- agn2 (glucan endo-1,3-alpha-glucosidase Agn2): agn2delta (deletion, microscopy) PMID:15194814
- ain1 (alpha-actinin): ain1delta (deletion, microscopy) PMID:11294907
- alg6 (glucosyltransferase Alg6): alg6delta (deletion, microscopy) PMID:9813085
- ape2 (aminopeptidase Ape2): ape2+ (wild_type, Overexpression, microscopy) PMID:22496451
- bgs4 (cell wall and secondary septum 1,6 branched 1,3-beta-glucan synthase catalytic subunit Bgs4): cwg1-1 (unknown, microscopy) PMID:1828464
- byr1 (MAP kinase kinase Byr1): byr1delta (deletion, microscopy) PMID:3042386
- cap1 (adenylyl cyclase-associated protein Cap1): cap1-306-367 (partial_amino_acid_deletion, Not assayed or wild type, microscopy) PMID:1550959
- cbh1 (CENP-B protein 1): cbh1delta (deletion, microscopy) PMID:17112379
- cbh2 (CENP-B protein 2): cbh2delta (deletion, microscopy) PMID:17112379
- cdc7 (serine/threonine protein kinase SIN pathway Cdc7): cdc7-24 (unknown, Overexpression, microscopy) PMID:12354095; cdc7-i10 (partial_amino_acid_deletion, Overexpression, microscopy) PMID:12354095; cdc7+ (wild_type, Overexpression, microscopy) PMID:12354095
- cig1 (G1/S-specific B-type cyclin Cig1): cig1delta (deletion, microscopy) PMID:1829983
- cki1 (serine/threonine protein kinase (CK1 family) Cki1): cki1+ (wild_type, Overexpression, microscopy) PMID:8163505; cki1delta298 (partial_amino_acid_deletion, Not assayed or wild type, microscopy) PMID:8163505
- cki2 (serine/threonine protein kinase (CK1 family) Cki2): cki2delta351 (partial_amino_acid_deletion, Not assayed or wild type, microscopy) PMID:8163505
- cnt5 (centaurin Cnt5): cnt5delta (deletion, microscopy) PMID:19076239
- cnt6 (centaurin ADOP ribosylation factor GTPase-activating protein): cnt6delta (deletion, microscopy) PMID:19076239
- cwg2 (geranylgeranyltransferase type 1 beta subunit Cwg2): cwg2-1 (amino_acid_mutation, microscopy) PMID:1828464
- dld1 (dihydrolipoamide dehydrogenase Dld1): dld1-T40C(nt) (nucleotide_mutation, Not assayed or wild type, microscopy) PMID:9366254
- for3 (formin For3): for3delta (deletion, microscopy) PMID:23697806
- gap1 (GTPase-activating protein Gap1): gap1delta (deletion, microscopy) PMID:1883874
- gda1 (guanosine diphosphatase): gda1delta (deletion, microscopy) PMID:12686557
- gef3 (RhoGEF for Cdc42/Rho3/Rho4 (Gef3)): gef3delta (deletion, microscopy) PMID:24947517
- gon7 (EKC/KEOPS complex subunit Gon7): gon7delta (deletion, microscopy) PMID:25552606
- gpt1 (UDP-glucose--glycoprotein glucosyltransferase Gpt1): gpt1delta (deletion, microscopy) PMID:9813085
- hos2 (class 1 histone deacetylase Hos2): hos2-Y321H (amino_acid_mutation, Not assayed or wild type, microscopy) PMID:22559741; hos2delta (deletion, microscopy) PMID:22559741
- hsk1 (Dbf4(Dfp1)-dependent protein kinase Hsk1): hsk1-T291A (amino_acid_mutation, Overexpression, microscopy) PMID:9705352; hsk1+ (wild_type, Overexpression, microscopy) PMID:9705352; hsk1-K129A (amino_acid_mutation, Overexpression, microscopy) PMID:9705352
- igo1 (serine/threonine protein phosphatase inhibitor Igo1): igo1delta (deletion, microscopy) PMID:31553675
- imp2 (F-BAR domain protein Imp2): imp2delta (deletion, microscopy) PMID:19139265
- int6 (translation initiation factor): int6delta (deletion, microscopy) PMID:11071923
- kin1 (MARK/PAR-1 kinase Kin1): kin1deltaKA1 (partial_amino_acid_deletion, Not assayed or wild type, microscopy) PMID:29249658
- mbx1 (DNA-binding transcription factor, MADS-box Mbx1): mbx1delta (deletion, microscopy) PMID:18057023
- mcm4 (MCM DNA helicase complex subunit Mcm4): mcm4-DA (amino_acid_mutation, Not assayed or wild type, microscopy) PMID:11973289
- mei4 (DNA-binding forkhead transcription factor, meiotic Mei4): mei4+ (wild_type, Overexpression, microscopy) PMID:17927811
- mid1 (anillin-related medial ring protein Mid1): mid1delta (deletion, microscopy) PMID:23697806
- mok11 (cell wall alpha-1,3-glucan synthase Mok11): mok11delta (deletion, microscopy) PMID:16420355
- mok12 (spore wall alpha-1,3-glucan synthase Mok12): mok12delta (deletion, microscopy) PMID:16420355
- mok13 (cell wall alpha-1,3-glucan synthase Mok13): mok13delta (deletion, microscopy) PMID:16420355
- mok14 (spore wall alpha-1,4-glucan synthase, meiotic Mok14): mok14delta (deletion, microscopy) PMID:16420355
- mor2 (morphogenesis protein Mor2): mor2-786 (nucleotide_mutation, Not assayed or wild type, microscopy) PMID:12234926
- mrc1 (claspin): mrc1delta (deletion, microscopy) PMID:22024164
- msn5 (karyopherin): msn5+ (wild_type, Overexpression, microscopy) PMID:22496451
- mss116 (ATP-dependent RNA helicase Mss116): mss116delta (deletion, microscopy) PMID:23697806
- mtl2 (protein Mtl2): mtl2delta (deletion, microscopy) PMID:23907979
- myo2 (myosin II heavy chain myo2): myo2-S1444A,S1518A (amino_acid_mutation, Not assayed or wild type, microscopy) PMID:19570908; myo2-S1444D,S1518E (amino_acid_mutation, Not assayed or wild type, microscopy) PMID:19570908; myo2-S1444D,S1518A (amino_acid_mutation, Not assayed or wild type, microscopy) PMID:19570908; 4 more
- myo51 (myosin type V): myo51delta (deletion, cell growth assay) PMID:11359928
- nak1 (PAK-like kinase Nak1): orb3-167 (nucleotide_mutation, Not assayed or wild type, microscopy) PMID:15731009
- nda3 (beta-1 tubulin): nda3-I100N (amino_acid_mutation, Not assayed or wild type, microscopy) PMID:2274023
- new20 (protein new20): new20delta (deletion, microscopy) PMID:25552606
- ntp1 (alpha,alpha-trehalase Ntp1): ntp1delta (deletion, microscopy) PMID:9495778
- nuc2 (anaphase-promoting complex TPR lobe subcomplex subunit Apc3): nuc2-663 (amino_acid_mutation, Not assayed or wild type, microscopy) PMID:7622618
- pac1 (double-strand-specific ribonuclease Pac1): pac1+ (wild_type, Overexpression, microscopy) PMID:22496451
- pas1 (cyclin Pas1): pas1delta (deletion, microscopy) PMID:27481777
- pck1 (protein kinase C (PKC)-like Pck1): pck1+ (wild_type, Knockdown, microscopy) PMID:10504305
- pck2 (protein kinase C Pck2): pck2+ (wild_type, Knockdown, microscopy) PMID:10504305
- pho7 (transcription factor Pho1): pho7delta (deletion, microscopy) PMID:27481777
- plo1 (Polo kinase Plo1): plo1-ts35 (unknown, Not assayed or wild type, microscopy) PMID:18057023; plo1-DHK625AAA (amino_acid_mutation, Overexpression, microscopy) PMID:18057023; plo1+ (wild_type, Overexpression, microscopy) PMID:18057023; 1 more
- pmt1 (DNA methyltransferase): pmt1delta (deletion, microscopy) PMID:7862522
- pom2 (DYRK family protein kinase Pom2): pom2delta (deletion, microscopy) PMID:22174761; pom2delta (deletion, cell growth assay) PMID:22174761
- ppk18 (serine/threonine protein kinase Ppk18): ppk18delta (deletion, microscopy) PMID:31553675
- pps1 (CDP-diacylglycerol-serine O-phosphatidyltransferase Pps1): pps1delta (deletion, microscopy) PMID:17905925
- psd1 (phosphatidylserine decarboxylase Psd1): psd1delta (deletion, microscopy) PMID:19286980
- psd2 (phosphatidylserine decarboxylase Psd2): psd2delta (deletion, microscopy) PMID:19286980
- psd3 (phosphatidylserine decarboxylase Psd3): psd3delta (deletion, microscopy) PMID:19286980
- ptc4 (mitochondrial serine/threonine protein phosphatase PP2C catalytic subunit Ptc4): ptc4delta (deletion, microscopy) PMID:10436019
- ptl1 (triacylglycerol lipase Ptl1): ptl1delta (deletion, microscopy) PMID:22592553
- ptl2 (triacylglycerol lipase): ptl2delta (deletion, microscopy) PMID:22592553
- ptl3 (triacylglycerol lipase): ptl3delta (deletion, microscopy) PMID:22592553
- pub1 (HECT-type ubiquitin-protein ligase E3 Pub1): pub1-1 (unknown, Not assayed or wild type, microscopy) PMID:9197411
- pyp2 (protein tyrosine phosphatase Pyp2): pyp2delta (deletion, microscopy) PMID:1448087
- rad25 (14-3-3 protein Rad25): rad25+ (wild_type, Overexpression, microscopy) PMID:22496451
- rds1 (protein rds1): rds1delta (deletion, microscopy) PMID:7565608
- rga1 (Rho-type GTPase-activating protein Rga1): rga1-N1(1-315) (partial_amino_acid_deletion, Overexpression, microscopy) PMID:11737264; rga1-N2(266-911) (partial_amino_acid_deletion, Overexpression, microscopy) PMID:11737264
- rga2 (putative Rho-type GTPase-activating protein Rga2): rga2deltaPH (partial_amino_acid_deletion, Not assayed or wild type, microscopy) PMID:18793338
- rga4 (Rho-type GTPase-activating protein Rga4): rga4delta (deletion, microscopy) PMID:19646873
- rpl1001 (60S ribosomal protein L10): rpl1001delta (deletion, microscopy) PMID:23697806
- sck1 (serine/threonine protein kinase S6K family Sck1): sck1delta (deletion, microscopy) PMID:7498728
- sid2 (serine/threonine protein kinase (NDR family) Sid2): sid2+ (wild_type, Overexpression, microscopy) PMID:10459013; sid2-1 (unknown, Not assayed or wild type, microscopy) PMID:11271422
- snf5 (SWI/SNF complex subunit Snf5): snf5delta (deletion, microscopy) PMID:27481777
- sog2 (leucine-rich repeat protein Sog2): sog2-delta1 (partial_amino_acid_deletion, Not assayed or wild type, microscopy) PMID:23649273
- SPOM_SPBPB2B2.15 (Vel1p domain-containing protein): SPBPB2B2.15delta (deletion, microscopy) PMID:23697806
- stp1 (protein tyrosine phosphatase Stp1): stp1delta (deletion, microscopy) PMID:7961734
- tel1 (ATM checkpoint kinase): tel1+ (wild_type, Overexpression, microscopy) PMID:29851556
- tfs1 (transcription elongation factor Tfs1): tfs1+ (wild_type, Overexpression, microscopy) PMID:22496451
- twf1 (twinfilin): twf1delta (deletion, microscopy) PMID:15743909
- vrp1 (verprolin): vrp1delta (deletion, microscopy) PMID:16087707
- wsc1 (transmembrane receptor Wsc1): wsc1delta (deletion, microscopy) PMID:23907979
- yam8 (plasma membrane stretch-activated calcium ion channel Yam8): ehs1-1 (amino_acid_mutation, microscopy) PMID:11016847
- ynd1 (apyrase): ynd1delta (deletion, microscopy) PMID:12686557
- ypa1 (type 2A protein phosphatase regulator): ypa1delta (deletion, microscopy) PMID:27481777
